sugar transmembrane transporter activity
Sus scrofa, Gene Ontology annotations

Enables the transfer of a sugar from one side of a membrane to the other. A sugar is any member of a class of sweet, water-soluble, crystallizable carbohydrates, which are the monosaccharides and smaller oligosaccharides.

Identifier: GO:0051119
Parent terms: is a carbohydrate transmembrane transporter activity
Child terms with annotated genes: monosaccharide transmembrane transporter activity (23)
Aspect: molecular function
Evidence codes: IBA biological aspect of ancestor; IEA electronic annotation

Genes annotated directly (1):
- SLC50A1 (solute carrier family 50 member 1): enables, IEA; IBA

Further genes annotated to more specific terms (23):
SLC2A12, SLC5A3, SLC2A9, SLC23A1, SLC2A11, SLC2A4, SLC2A1, SLC2A3, SLC5A2, SLC5A10, FDFT1, SLC5A11, SLC2A7, SLC45A2, SLC2A8, SLC2A2, SLC2A10, SLC5A9, SLC23A2, SLC5A4, SLC2A5, SLC45A1, SLC5A1
